Organism: Danio rerio
Source: FishEnrichr library GO Biological Process 2018
Set type: genes annotated to a Gene Ontology biological process

Genes (30):
- dnajc27 (DnaJ heat shock protein family (Hsp40) member C27)
- ift22 (intraflagellar transport 22 homolog (Chlamydomonas))
- ift27 (intraflagellar transport 27 homolog (Chlamydomonas))
- rab10 (RAB10, member RAS oncogene family)
- rab11a (RAB11a, member RAS oncogene family)
- rab11al (RAB11a, member RAS oncogene family, like)
- rab12 (RAB12, member RAS oncogene family)
- rab13 (RAB13, member RAS oncogene family)
- rab14 (RAB14, member RAS oncogene family)
- rab14l (RAB14, member RAS oncogene family, like)
- rab15 (RAB15, member RAS oncogene family)
- rab1ba (zRAB1B, member RAS oncogene family a)
- rab1bb (RAB1B, member RAS oncogene family b)
- rab27a (RAB27A, member RAS oncogene family)
- rab27b (RAB27B, member RAS oncogene family)
- rab33ba (RAB33B, member RAS oncogene family a)
- rab35a (RAB35, member RAS oncogene family a)
- rab35b (RAB35, member RAS oncogene family b)
- rab39ba (RAB39B, member RAS oncogene family a)
- rab39bb (RAB39B, member RAS oncogene family b)
- rab3b (RAB3B, member RAS oncogene family)
- rab3c (RAB3C, member RAS oncogene family)
- rab42b (RAB42, member RAS oncogene family)
- rab4a (RAB4a, member RAS oncogene family)
- rab4b (RAB4B, member RAS oncogene family)
- rab8a (RAB8A, member RAS oncogene family)
- rab8b (RAB8B, member RAS oncogene family)
- rasef2 (RAS and EF-hand domain containing 2)
- si:dkey-13a21
- zgc:171927 (zgc:171927)

Gene list: rab9b
